# Antigen activates B Cell Receptor (BCR) leading to generation of second messengers

Organism: Rattus norvegicus
Source: Reactome, Enrichment Map gene sets
Note: members projected from human orthologs

Genes (115):
Pik3cd Igkvl-ps6 ENSRNOG00000070933 ENSRNOG00000066380 ENSRNOG00000066922 ENSRNOG00000066010 Igkvl13 ENSRNOG00000065675 Cd79a ENSRNOG00000071049 AABR07065812.2 ENSRNOG00000066971 ENSRNOG00000062976 ENSRNOG00000070192 Igkvl10 AABR07034730.2 ENSRNOG00000067273 ENSRNOG00000068055 ENSRNOG00000063707 AABR07061001.1 ENSRNOG00000070247 ENSRNOG00000065855 Pik3ap1 ENSRNOG00000067643 ENSRNOG00000067516
ENSRNOG00000064061 ENSRNOG00000066203 ENSRNOG00000063329 ENSRNOG00000068499 Vav1 Trpc1 AABR07065808.1 ENSRNOG00000070816 Grb2 ENSRNOG00000067603 Igkvl12 ENSRNOG00000070810 ENSRNOG00000069427 ENSRNOG00000066406 ENSRNOG00000068059 ENSRNOG00000066072 ENSRNOG00000063550 ENSRNOG00000062853 ENSRNOG00000064582 Pik3r1 ENSRNOG00000062915 ENSRNOG00000065160 ENSRNOG00000062762 Ptpn6 ENSRNOG00000067679
ENSRNOG00000063791 ENSRNOG00000064245 ENSRNOG00000071091 Blnk AABR07065813.1 Stim1 ENSRNOG00000063341 Plcg2 ENSRNOG00000066812 ENSRNOG00000065237 ENSRNOG00000067010 ENSRNOG00000070812 Sos1 ENSRNOG00000068847 ENSRNOG00000065690 ENSRNOG00000068381 Sh3kbp1 ENSRNOG00000070244 ENSRNOG00000067025 Igkv8-30l1 ENSRNOG00000065564 ENSRNOG00000064481 Ighl4 ENSRNOG00000062324 Igll1
ENSRNOG00000063422 Itpr3 ENSRNOG00000066904 ENSRNOG00000066814 ENSRNOG00000065406 ENSRNOG00000069828 Syk AABR07065782.1 ENSRNOG00000063572 Nck1 ENSRNOG00000064041 AABR07060971.1 ENSRNOG00000067233 Dapp1 Cd22 Iglc1 ENSRNOG00000065181 ENSRNOG00000063148 Btk ENSRNOG00000062682 ENSRNOG00000070091 ENSRNOG00000070832 Itpr2 ENSRNOG00000065629 ENSRNOG00000066785
ENSRNOG00000066431 ENSRNOG00000064085 ENSRNOG00000063340 ENSRNOG00000069491 ENSRNOG00000065670 Igkv2-112l1 Itpr1 ENSRNOG00000069766 Cd19 ENSRNOG00000067883 ENSRNOG00000066926 ENSRNOG00000069193 ENSRNOG00000069940 ENSRNOG00000069901 Cd79b

Identifier: R-RNO-983695.1
